Mitochondrial gene expression
Rattus norvegicus, Wikipathways, Enrichment Map gene sets

Identifier: WP1301

Genes (16):
Camk4, Esrra, Gabpa, Gabpb2, Mterf1, Myef2, Nrf1, Polrmt, Ppargc1a, Ppargc1b, Ppp3ca, Pprc1, Prkar1b, Tfam, Tfb1m, Tfb2m
